# hyperphosphatasia with impaired intellectual development syndrome

Organism: Homo sapiens
Source: Alliance of Genome Resources disease annotations
Evidence codes: IAGP association of genotype and phenotype

An autosomal recessive intellectual developmental disorder characterized by hyperphosphatasia and intellectual disability. Distinctive facial features including hypertelorism, long palpebral fissures, a nose with a broad bridge and a rounded tip, downturned corners of the mouth, and a thin upper lip are also often observed.

Associated genes (1):
- PGAP3 (post-GPI attachment to proteins phospholipase 3): implicated, IAGP PMID:28390064

Further genes annotated to more specific terms (5):
- PIGO (phosphatidylinositol glycan anchor biosynthesis class O)
- PGAP2 (post-GPI attachment to proteins 2)
- PIGV (phosphatidylinositol glycan anchor biosynthesis class V)
- PIGW (phosphatidylinositol glycan anchor biosynthesis class W)
- PIGY (phosphatidylinositol glycan anchor biosynthesis class Y)

Identifier: DOID:0070431
Synonyms: HPMRS; hyperphosphatasia-intellectual disability syndrome; hyperphosphatasia with intellectual disability syndrome; hyperphosphatasia with mental retardation; hyperphosphatasia with mental retardation syndrome; Mabry disease
Parent terms: is a autosomal recessive intellectual developmental disorder; is a phosphorus metabolism disease; is a Multiple Abnormalities
Child terms with annotated genes: hyperphosphatasia with impaired intellectual development syndrome 5 (1); hyperphosphatasia with impaired intellectual development syndrome 1 (1); hyperphosphatasia with impaired intellectual development syndrome 2 (1); hyperphosphatasia with impaired intellectual development syndrome 3 (1); hyperphosphatasia with impaired intellectual development syndrome 4 (1); hyperphosphatasia with impaired intellectual development syndrome 6 (1)
